Organism: Homo sapiens
Source: GenCC gene-disease validity submissions

Genes (1):
- IL10RA (interleukin 10 receptor subunit alpha): moderate (autosomal recessive, Ambry Genetics); definitive (autosomal recessive, ClinGen) PMID:19890111 PMID:23158016; strong (autosomal recessive, Labcorp Genetics (formerly Invitae)) PMID:22550014 PMID:24216686; strong (autosomal recessive, PanelApp Australia) PMID:19890111 PMID:21519361

Disease: inflammatory bowel disease 28
Identifier: MONDO:0013153
